# cGMP-mediated signaling (GO:0019934)

Organism: Homo sapiens
Source: miEAA, GO Annotations indirect mature

microRNAs (187):
hsa-let-7d-3p, hsa-miR-103a-2-5p, hsa-miR-106a-3p, hsa-miR-1207-5p, hsa-miR-1224-5p, hsa-miR-1237-3p, hsa-miR-1252-3p, hsa-miR-1253, hsa-miR-125b-2-3p, hsa-miR-1265, hsa-miR-1267, hsa-miR-1277-5p, hsa-miR-128-3p, hsa-miR-1288-5p, hsa-miR-129-5p, hsa-miR-1304-5p, hsa-miR-130b-5p, hsa-miR-138-1-3p, hsa-miR-145-3p, hsa-miR-1468-3p, hsa-miR-155-3p, hsa-miR-155-5p, hsa-miR-186-5p, hsa-miR-1908-5p, hsa-miR-192-3p,
hsa-miR-192-5p, hsa-miR-197-3p, hsa-miR-199a-3p, hsa-miR-199a-5p, hsa-miR-19a-3p, hsa-miR-19b-3p, hsa-miR-211-5p, hsa-miR-2115-3p, hsa-miR-2116-5p, hsa-miR-216a-3p, hsa-miR-22-3p, hsa-miR-22-5p, hsa-miR-26b-5p, hsa-miR-3116, hsa-miR-3120-5p, hsa-miR-3124-3p, hsa-miR-3128, hsa-miR-3147, hsa-miR-3150b-3p, hsa-miR-3155a, hsa-miR-3155b, hsa-miR-3163, hsa-miR-3171, hsa-miR-3173-3p, hsa-miR-3182,
hsa-miR-3187-3p, hsa-miR-3190-5p, hsa-miR-3191-5p, hsa-miR-320a-3p, hsa-miR-326, hsa-miR-330-3p, hsa-miR-330-5p, hsa-miR-335-5p, hsa-miR-361-5p, hsa-miR-3612, hsa-miR-3613-3p, hsa-miR-3614-3p, hsa-miR-3614-5p, hsa-miR-3619-3p, hsa-miR-3662, hsa-miR-367-5p, hsa-miR-3671, hsa-miR-3680-3p, hsa-miR-3681-3p, hsa-miR-3682-5p, hsa-miR-3685, hsa-miR-3686, hsa-miR-375-3p, hsa-miR-377-3p, hsa-miR-384,
hsa-miR-3915, hsa-miR-3917, hsa-miR-3928-3p, hsa-miR-411-5p, hsa-miR-412-3p, hsa-miR-4251, hsa-miR-4303, hsa-miR-4328, hsa-miR-4329, hsa-miR-4425, hsa-miR-4428, hsa-miR-4438, hsa-miR-4457, hsa-miR-448, hsa-miR-4495, hsa-miR-450a-1-3p, hsa-miR-4529-5p, hsa-miR-4534, hsa-miR-455-5p, hsa-miR-4652-3p, hsa-miR-4653-3p, hsa-miR-4666b, hsa-miR-4677-5p, hsa-miR-4683, hsa-miR-4684-3p,
hsa-miR-4689, hsa-miR-4690-3p, hsa-miR-4695-5p, hsa-miR-4716-5p, hsa-miR-4720-5p, hsa-miR-4736, hsa-miR-4743-3p, hsa-miR-4747-5p, hsa-miR-4753-3p, hsa-miR-4763-3p, hsa-miR-4767, hsa-miR-4776-3p, hsa-miR-4781-3p, hsa-miR-4784, hsa-miR-4786-5p, hsa-miR-4799-3p, hsa-miR-484, hsa-miR-5011-3p, hsa-miR-513b-5p, hsa-miR-518c-5p, hsa-miR-5196-5p, hsa-miR-548ag, hsa-miR-548ai, hsa-miR-548aj-5p, hsa-miR-548ao-5p,
hsa-miR-548aw, hsa-miR-548ax, hsa-miR-548ba, hsa-miR-548f-5p, hsa-miR-548g-5p, hsa-miR-548x-5p, hsa-miR-5582-3p, hsa-miR-5585-5p, hsa-miR-5587-5p, hsa-miR-5588-5p, hsa-miR-5685, hsa-miR-5692a, hsa-miR-570-5p, hsa-miR-593-3p, hsa-miR-604, hsa-miR-607, hsa-miR-6076, hsa-miR-624-3p, hsa-miR-625-3p, hsa-miR-647, hsa-miR-650, hsa-miR-6500-3p, hsa-miR-6502-3p, hsa-miR-6512-5p, hsa-miR-6514-5p,
hsa-miR-6516-3p, hsa-miR-661, hsa-miR-6761-5p, hsa-miR-6762-3p, hsa-miR-6764-3p, hsa-miR-6770-5p, hsa-miR-6797-3p, hsa-miR-6801-5p, hsa-miR-6807-5p, hsa-miR-6814-5p, hsa-miR-6817-3p, hsa-miR-6818-3p, hsa-miR-6824-3p, hsa-miR-6832-5p, hsa-miR-6842-3p, hsa-miR-6844, hsa-miR-6846-3p, hsa-miR-6858-5p, hsa-miR-6872-3p, hsa-miR-6873-3p, hsa-miR-6882-3p, hsa-miR-6888-3p, hsa-miR-6888-5p, hsa-miR-6891-5p, hsa-miR-6895-3p,
hsa-miR-7110-3p, hsa-miR-7150, hsa-miR-7151-3p, hsa-miR-7705, hsa-miR-7843-3p, hsa-miR-7849-3p, hsa-miR-8055, hsa-miR-8064, hsa-miR-8066, hsa-miR-8082, hsa-miR-8485, hsa-miR-942-5p
